KAT8 (lysine acetyltransferase 8) (part 2 of 4)
Homo sapiens, GTRD 20.06

Method: at least one ChIP-seq meta-cluster of the factor in the promoter, -1000 to +100 bp from the transcription start site

Bound genes, continued:
ACSF3 PLPP7 WAC CTXN2 TDG CBFA2T2 AL109945.1 SULT2A1 WDR41 LINC02410 GNB1-DT ENSG00000279259 CHP1 ENSG00000283627 LZTR1 APBA3 BLOC1S2 SUOX RNU6-645P OAZ2 RTTN PSMA3-AS1 TRMT10C PPP1R10 H4C16
TOMM5 FBXO6 MRM3 RPL35A ZKSCAN8 EIF2B4 EIF2A DLX2 LINC02614 SPNS1 OXSR1 SLC33A1 TSPYL2 BRI3BP ENSG00000253669 MIR22HG AC084871.1 SLC2A4RG LINC00485 LARS2 AL020997.2 MTNAP1 RN7SL736P MINDY3 TICAM1
CHUK PRKCH ENSG00000260233 ENSG00000267022 MKRN1 NNT RPS27 NR2C2AP SPEG GINS4 ZNF654 TMEM259 GDAP1 HBEGF PDPR2P HILPDA KCNAB2 MYO7A CYP4V2 NCBP3 MRPS10 ZNF646 ENSG00000253172 DDAH1 SLC27A5
RPL23AP8 CNKSR3 PPCDC HARS1 AC010271.2 MIR548XHG NUP155 ENSG00000236008 PRMT3 MAZ PRKCE QARS1 SCAMP3 CENPL PRICKLE1 FXR2 ID1 SLC22A16 PEBP4 MIR5093 UBR1 NEURL4 LRRC8A ENSG00000212978 AC087521.3
ENSG00000215110 FYCO1 RGS9BP FAM8A1 ENSG00000255663 UQCRFS1-DT ANXA2R ENSG00000274114 BTNL12P DUSP1 RPL30 MIR3180-4 UBXN2A FOXRED1 SMIM14 ZNF2 MARK3 ENSG00000230710 POLA2 SPRY1 TK1 LMTK1 GCH1 ING2-DT DPH2
GIHCG GIPC1 SCARB2 MGST3 CHMP1B MIX23 MACROH2A1 NBEAL2 NEDD4L KHK AL356309.1 APOBEC3F KIF11 OXCT1 ENSG00000226864 TMEM87B C11orf98 PINK1 EIF1AD IFT74 ABHD12 CCT6P3 PRKD3 ERI2 RNF144B
IP6K2 GGT7 CCDC63 NUP188 KLF16 WDR86-AS1 SLC35D4 ROM1 SYN1 ENSG00000233396 ATAD5 TIPARP ENSG00000223546 CDADC1 PPP1R21 PHLDB1 ENSG00000247844 LAMP3 PFKM TRAF3IP2-AS1 RNF141 FAM88B FUT1 NPHS1 CADM2
THRB MBD1 RBMX2 CATSPERD ATP6V1C1 ENSG00000279601 ZDHHC8BP LIG1 CSDE1 RNA5SP283 B3GLCT ZNF24 ENSG00000270504 PDZD9 MCOLN1 METTL16 CCDC157 CORO7-PAM16 LDLRAD4 NBPF12 TBC1D10B SLC35B1 MALSU1 DRG2 TOX3
NAA30 ENSG00000213888 MIR3185 LGALS8 RNVU1-2 KDSR MUS81 KCTD16 SDSL CCDC106 QTRT2 ENSG00000248925 LINC02029 NCOA1 FCHO1 PPEF1 TFF1 ENSG00000261553 ENSG00000239985 ZER1 TRAF6 RAPGEF6 ENSG00000261423 USP22 RBM17
COX10-DT VIRMA-DT SSU72 TFPI DOCK8 ZNF672 HSPBAP1 BLOC1S4 KLRG1 PABPN1 DDX3Y MIR574 SYTL1 KIAA0586 LPIN3 LZIC EIF3I CEP170 RTKN2 METAP1 FAM222A BRCA2 ATF6B PCNA ENSG00000258230
GUSBP5 PER2 LPGAT1-AS1 EXOSC8P1 FBXL20 MCM10 FKBP4 TRAK1 RGS3 ENSG00000282836 ALOX12P2 ALDH6A1 SSTR5-AS1 MED4 ATP6V0B FAM168A INTS9 RHOBTB2 AL021878.2 NOC3L AC024575.1 ENSG00000242073 GTF3C6 CBS AC005280.1
PATJ ENSG00000254692 DMWD CUL9 PROSER1 ENSG00000267552 AC069185.1 CITED2 ENSG00000263934 PSMA7 NUF2 ZNF740 ZNF148 B4GALT7 TMEM167B-DT ENSG00000261884 TMEM63B MANSC1 HSP90B1 METTL18 TELO2 DALRD3 PTGR3 ZNF791 AJ009632.2
OFD1 ABITRAM PRXL2B NFXL1 LEF1 PJA1 LOC101929408 MAPK1IP1L H1-0 C1orf56 SETD3 DENND2B RN7SKP175 FAM169A MORC3 AL117378.2 FBXL18 ZNF138 LINC01572 PCBP1 ATP6V0A2 LYPLA1 ENSG00000273674 VPS39 TTLL4
TRIQK MICOS10-DT NDUFAF2 IARS2 ZSCAN26 ARHGEF12 SF3B4 CETN3-AS1 OBSL1 SUGP1 CWC27 SF3A2 TENT5A LOC100996660 ENSG00000225640 SZT2 ABLIM1 MYO1A ASNSD1 RPL28 TIMM13 CASC18 ADAT3 CCDC14 ANP32E
DRC8 GCDH ATG16L1 ENSG00000281162 ENSG00000223745 ADPGK DIAPH3 TIMMDC1 MTFR1L ENSG00000214106 MIR4453HG NAT8 SLC30A5 ARAP1 NDUFB3 ENSG00000272502 AL390066.1 CDT1 NEK8 LINC01923 PANK4 PXMP2 ARNT METTL9 NGRN
PACSIN3 FAM86GP REV1 MAPK11 PRKCSH MRNIP-DT TRAPPC14 STOML1 MRI1 ZNF226 PLK3 AAMP LINC02482 F8 ENSG00000229498 EIF3L MT1X ENSG00000234426 POLR3A ENSG00000272721 MCRIP1 NECTIN3 HJV CPLANE2 OLA1
ANKIB1 NDUFS4 ENSG00000236677 MRPS30-DT PELP1-DT SERPINH1 DNAJB4 RALGDS SNAPIN ARB2A COG5 TLCD1 NR1H3 ENSG00000271099 TRMT11 ENSG00000280571 IFITM2 RN7SKP92 TBCK ZNF581 BRD9 TNRC6C TEX14 AC010327.5 SSR2
HTRA2 LURAP1L ZNF570 PLCG1 DBN1 LOC107986277 NAF1 DYNLL1 ENSG00000228175 ATF4 AC133919.2 ATP1B1 MRPS35 DLGAP5 MDH2 KITLG RNU6-433P ANKRD42-DT MIR9-3HG DCAKD VRK1 ZNRF3 RBPJ PURB SLC22A31
AC024581.1 BIK DDIAS TMEM14B CSTPP1 ZNG1F DDX56 ENSG00000267174 ENSG00000197943 LOC100289230 ZMYND12 ENSG00000253603 ENSG00000266904 SSB CMTM3 PPP1R15B FBXL14 TOMM20 GAL3ST1 RBM5 F12 TBC1D12 SLC41A3-AS1 SEMA6A ZNF169
JUND LINC01664 AL121906.1 CYP2D6 RPH3A ENSG00000276141 ENSG00000261242 PDSS2 AL023806.1 ISY1 ATG9A FMR1 CREBBP VPS37A UQCC2 KRCC1 ENSG00000234688 ZNF284 SART3 ZNF850-DT ZNF589 MIR7155 FNBP1 SNX11 GAR1-DT
TPT1 POLR1HASP SIDT2 TGS1 AC138932.5 CDIN1 ZIM2 NCAPH INSL6 NDUFB10 PTCH1 GMEB2 LOC107985532 LPCAT3 PARP4 LOC100507562 GBA1 ITK CCDC125 AUNIP CYB5R4 MIR4736 ENPP3 AC006213.2 SLC4A1AP
LIME1 AC128709.3 INKA2 RHOF CHCHD2 PAK2 SYNCRIP NARF-AS2 TMED6 RHOG IL23A DPY19L3-DT ENSG00000275646 PBDC1 OSBPL6 ENSG00000064489 STEAP2-AS1 OTUB1 AIP PDE4C IRF1 SEPTIN5 TVP23C ENSG00000255835 UROS
ENSG00000229927 WDCP CRYBB2P1 ZFP41 SIK3 KPNB1 ASCC3 ATP4A CIMIP2B CSNK2B COP1 LRRIQ1 DCTN6-DT ITPR1 LRRC23 ZPR1 HS2ST1 RPS21 ZNF605 KRTDAP ENSG00000173366 CUL2 ABHD14A-ACY1 ENSG00000180385 FBXO36
PSMD7-DT RSRC1 TBCCD1 ENSG00000256100 C14orf119 NBPF25P PPT2 PEG3 ENSG00000274874 NKAIN4 COPS2 CFAP69 PPM1D ATP6V0D1-DT RILP CCDC107 KLHDC3 CHD6 MELK AL050320.1 SUGT1 FADS2 ZNF830 AC131235.3 TEDC2
BTAF1 MTMR11 YBX3 HTD2 PFDN4 MARCHF9 SERPINB8 FAM76B WDR45 LINC01291 ENSG00000176933 JAGN1 NBR1 SKP1 C5orf22 PCAT7 SEC22A RNU1-38P DGAT1 SMOX AC002470.1 RASSF4 FCF1 SNRPC AC083843.2
LINC01169 GGCX GPR19 HCCS SFT2D2 SEMA7A LNP1 IMPDH1 ENSG00000259164 PDHA1 AC254629.1 WDR26 FAM43B RANGRF ENSG00000224988 FBXL4 RASSF5 SLC6A12 BAX ZNF623 SDE2 AC005828.4 HDAC7 CTSD RPUSD2
MPZ EXD1 ITGB1 WHR1 CARD9 EIF3M SLC29A1 PDXDC2P RPN2 AP001363.2 C2orf42 PLPPR2 ZNF189 ZNF764 NUP42 NLE1 TIRAP PSMC6 LRCH4 RUSF1 AP001107.5 VBP1 ENSG00000259774 TMED3 CD40
TVP23C-CDRT4 GLB1L RNU6-1301P KLHL21 ZNF542P PLPP6 AC017104.3 ORMDL2 MARCHF3 CTSC SACK1G ENSG00000246898 ABCA15P IGDCC4 ITCH CFAP53 GNL2 PIN1 LSM4 ALG5 CNOT10 MTCO3P47 SPA17 CBLL1-AS1 SSR4P1
AP1S2 FDXACB1 RAB11FIP4 UQCRQ CASP7 E2F1 ZFYVE28 EXOSC5 AL355472.2 HLF MAN1A2 ZNF594-DT ENSG00000246560 NASP UGP2 ARHGAP44 STIL FAM43A SLC25A39 THBS3 HDAC11 NEURL3 ENSG00000283321 INTS3 DARS2
CLIC4 TRIM39 SLC4A2 RNU5E-1 PLK4 ZHX1-C8orf76 SDHAF4 PML ENSG00000235042 ENSG00000238221 CNOT12 LLGL1 PDE7A TMEM175 ENSG00000228327 SLC7A9 INSIG2 USB1 ATF6-DT TMX3 ENSG00000275688 TYW2 EBLN3P AC024651.2 CAPN15
ADGRE3 ZNF823 PHLDB2 TJP3 RPL34-DT DTD1 PAPOLA ADGRB3 ASTN2 STAB1 SREK1 RN7SL832P YPEL2 LIMD2 TOR1AIP2 SERINC1 CCDC47 ENTPD5 MLST8 IQGAP3 HDHD2 MCM8 ZNF391 FLYWCH1 OSGEPL1
ERCC1 BAHD1 ATR ARFIP2 SNX5 NRDC MIR132 SLC25A16 TAF12 SPATA1 INHA CCDC83 MRPS18C ACYP2 PAN2 MIR153-1 PIP4P1 SNX3 KIN FXN COX7A2L ENSG00000226803 BRD2 WDR4 PSORS1C1
SFPQ LINC00216 AC010319.3 CACNA1G MED30 EEF1A1P23 DTYMK RNASEH2A ELOVL1 ELFN1-AS1 TUBB8P1 SS18L1 AC009720.1 PDCL ICE2 ELL2 ENSG00000282682 PPIF NME1-NME2 ENSG00000261348 ACVR2B-AS1 RFXAP ARL4A SH2D6 NDC80
SECTM1 LOC124900322 NUP160 PDLIM1 TMEM150A OSCP1 PSMG3 ZNF658 FAM21EP CAPRIN1 PHF13 C18orf54 LINC01623 SNU13 SPATA4 ZNF165 BAG6 NETO2 LTO1 RETREG3 PSMD4 AL360012.1 SCO2 AC092944.1 BLZF1
PCYT1A TACC3 ENSG00000230866 CRYBG1 AC051619.8 NSUN4 PRPF18 CCP110 YAE1 EBNA1BP2 ENSG00000253552 CEP350 CACYBP WDR70 MKLN1-AS CHPF2 MRPL24 EEF1E1 BLTP1 TRIM5 ENSG00000233492 ENSG00000271430 MDP1 GPD1L TMX2
CUL7 DIXDC1 ZNF230 RHBDD3 PCNX4-DT FBXO11 PNISR AP2B1 BCYRN1 SDHC SLC39A6 ZNF77 ENSG00000231170 ALOXE3 MIR375 NOC2L AL445190.1 MIR3913-1 ABHD17B ENTR1 TRIM13 MND1 EP300 SZRD1 HDAC2
SLC30A1 PIGW ARHGAP1 SYNGAP1 AC020910.5 RNF208 RNVU1-28 PIAS1 TSC2 DUS2 TCAM1P LINC01716 IER5L PRPF38A ARL8B NRAS LTBP3 TRIM24 DAPK2 MCM7 AL390719.2 PIM1 ENSG00000279068 CNNM3 CLMP
KNOP1 PACRGL TIMM17A SLC9A5 ART5 ENSG00000272277 NOL8 SPOUT1 TBKBP1 EIF4A3 LOC107984851 SEM1 SOCS4 PBK PPP4R3B ENSG00000230952 ADCY9 MICOS10 NPM3 DDB1 TRAF2 RNU6-874P CENPA PTPN6 KAT6B
RAB5C MRPS15 ZNF525 PEMT C5orf24 BUB1B CHTF8 SLC6A6 LIN54 SDHAP4 PRICKLE3 SNRPA1-DT GPKOW TNPO1 NDUFAF6 CNTNAP1 ERN1 CNP TLL2 DNAJC12 CNBD2 ENSG00000280050 RPS16 PEX2 SMAD3-AS1
RBM28 SPCS2 TPM2 MTMR9 ENSG00000279212 VPS28 SMG1 TP53BP2 ZNF575 TENT4B ENSG00000272869 ACAP2 DDX21 RTRAF AC079305.3 FAM187A ENSG00000251635 XRN1 AASS MOCS2 GTPBP3 ATP5MK FAM120AOS EIF4ENIF1 AC118553.1
PHF20L1 BRK1 ENSG00000254635 PNRC2 AP005137.2 UCP2 PPP1R12C SLC11A1 PCGF2 AC022146.2 FAAH RGL1 RABEP1 GCNT1 NDUFAF3 TTYH1 ENSG00000236816 KRABD4 HOOK3 GTF2IP4 NAT10 AC120498.9 TCERG1 MTRR ZBTB11
AL109976.1 CRAMP1 IL17RB TRAM2-AS1 CZIB-DT SNORD60 COPA SNORD55 AL645939.4 VPS18 LAP3 GLIS2-AS1 MYCL MAN2B2 CSNK1E RUFY3 NDUFA12 CDCA5 AL357033.3 UBASH3B PBRM1 WDR59 RILPL2 RBCK1 PRKAB1
LOC105370777 ENSG00000169093 CHCHD1 BICRAL ZFX ENSG00000279063 TMEM109-DT KCTD15 ZNF184 AL365436.2 XIST CDC42EP1 SLC25A13 GEMIN4 FAHD1 ATP5PO USP14 SRP9 TASOR2 PSMD2 TFB2M BCS1L ADH4 ZNF12 VPS36
TARBP1 TAF9 ENSG00000260281 DERL1 MIR4999 TNKS2 SLC36A1 STRN4 ENSG00000268186 LOC105372295 PGAP4 PEX14 KATNIP ZNF655 AL137802.2 PSMD12 RWDD1 ENO3 UQCC1 LHFPL4 ARHGEF1 MKS1 SMG7 FBN3 PPIP5K2
TEAD1 CRYM UQCRB-AS1 RAB7A PPP5D1P AC008522.1 FAM151B MIR3188 ZC3H7B ENSG00000255790 ENSG00000253257 ACBD4 POC5 APEH RN7SL2 AC125494.1 CALR3 ZDHHC18 MBTD1 SPTY2D1 MIR6790 MIR190B MEF2A BCAP29 ENSG00000254854
SP6 HERPUD2 MIR5696 SPATA24 NMT1 CEP162 PEX5L CILP LSM12 OTUB2 IQSEC1 CCDC12 TTI2 SKA3 EPHB4 LOC100130612 UBA52 CFAP44 POLD4 RELA DNAH2 ENSG00000283515 RNF10 NCAPG VPS45
AHCYL1 HSD17B7P2 ENSG00000252211 TMEM131 AKIRIN1 MIMT1 PRPF3 ENSG00000267140 KRIT1 PINX1 ZNF341-AS1 MORN4 NCBP2AS2 ZMYM6 DFFB ENSG00000231991 SNORA74C-1 MXI1 ENSG00000133961 EEPD1 SOCS3-DT TLCD3A CCDC142 MAP2K6 AC068205.2
SCG2 AC145285.3 ZBTB43 UBE2Q1 NKAPP1 CYB5D1 AC079305.1 ERMARD SERTAD3-AS1 SCARNA13 ENSG00000188185 MIR301B RBBP5 PFN1 PRMT2 LHX9 TFG RMND5A ESPL1 TNFRSF1A PTCD3 HMMR ARIH2 SMIM13 AC021549.1
NPPA-AS1 ETF1 IBA57-DT ATAD3B AC134682.1 CSTF2T DET1 WTAP AC016027.1 PTAR1 CEP83 XPC SHLD2P1 COL18A1-AS2 PON3 ENSG00000270024 ENSG00000269921 NUP210 RAB5A TEDC1 ENSG00000271616 NFAT5 AMMECR1 ZNF45 AC003101.2
ANKRD16 SYN3 HLA-DMA FGD6 MHENCR CCDC85C LEPROTL1 DBI NSMCE1-DT AL023803.3 ZNF225 FRS2 TMEM167B CHDH CARD10 TAF8 AC084018.2 AC012313.9 SAXO6 EFNA3 ZNF850 LOC105371062 AC051619.6 ERI1 DHX8
ENSG00000263809 SHPRH ADGRF3 AC012358.3 PRXL2C AC091979.2 NFKBIL1 AC010198.1 ENSG00000248275 ATRAID MAGI2-AS3 RNU6-7 ENTPD3-AS1 CRIPT FIGNL1 NLRC5 ENSG00000271918 CENPU DNAJB1 TCIM PABPC1 MFF CTDSP2 ERCC6L2 BNIP1
TMEM161B-DT LINC00863 MTTP PPP4R3B-DT ZNF668 TRUB1 FOSB OPLAH SELENOK MID1IP1 TOLLIP C1orf220 MSH5 ENSG00000251675 TET3 PARK7 USP8 PSME4 ANKRD20A5P LASP1 POLE2 STX18 SLC25A44 KAT14 LRP3
UNC45A AL627171.1 ENSG00000274760 MERTK CBR4 L3MBTL2 HIRA ENSG00000235084 ARRDC3 ZNF529-AS1 LINC01547 MRPL14 GLMN GPR107 LYRM4 PUS10 ARPC4-TTLL3 ADD3 DNMT3A NEK7 C11orf58 ENSG00000227383 NEU3 NIFK ANKRD24
ENSG00000263884 KLHL12 MFF-DT BCL9L GNRHR2 MYL6 DDIT4 EPHA1 HGD ENSG00000259347 ZBED8 TMC6 ERLEC1 TBC1D16 MAPK6-DT CTDNEP1 ENSG00000260404 RGS2 BLOC1S6 WDR86 ZNF699 DMTF1-AS1 TUBA3FP SMAD7 ZGPAT
UBE2R2 CENPF QPCTL MARCHF7 AJAP1 TCF3 CRIP1 SH3TC1 ACIN1 KCTD7 LOC105369187 POLR2K NAA60 TSR2 NAA35 SCLY TMEM268 LOC124904072 LSM1 UFM1 ZKSCAN5 MFN2 GGA3 PDE11A SGMS1
PRKCA AP003306.1 ENSG00000202360 NCOA5 TXNRD1 UCK1 FRA10AC1 ENSG00000186301 ENSG00000257159 LOC102723834 ASTL THAP12 ITIH4 MRRF GPS2 RIDA CASC3 WDR25 CTR9 ENSG00000255254 EPS8L2 ENSG00000283156 RDX USF2 AL512408.1
ADRA1D CSNK1G1 RNF111 MTCL2 STIM1 CFLAR NKD1 FAM135A AC106874.1 SIAE CBR1 YARS2 AK7 HIGD2B APBB2 DNAI1 CFDP1 ANAPC16 MSANTD2-AS1 ENSG00000228201 NPM1 SIRT1 ENSG00000273724 ZNF500 ZNF805
ARSI PCSK1 LINC02709 METTL2A AC027601.3 IFFO1 SUV39H1 SMIM7 NXN RARA SAT1-DT ENSG00000259827 BTBD18 KDM8 WDR31 CEP68 HGSNAT MADD RRP7A ENSG00000275161 EXTL2 WDR83OS PLOD2 CCM2 DESI1
CCNB1 NAIF1 AP4B1 CCND1 ENSG00000237601 PLSCR1 CUTC ENSG00000270604 LOC105376944 ZFPL1 PIH1D1 HSD3B7 ZC3H3 ENSG00000282206 KPNA3 MAGIX STK3 SEPTIN1 ENSG00000256500 RN7SL1 LPCAT2 ENSG00000223725 ARSK TAF9B ARMC5
EIF6 ANKRD20A3P FAN1 METTL26 FAM110A ENSG00000276302 ENSG00000215158 COA4 RRAGC-DT DDX24 CCDC57 STIP1 PIEZO1 ENSG00000261029 ZNF37A NTMT1 CERS2 TSC22D2 RALY ENSG00000253445 SMYD5 ZNF821 SNAP47 IL6ST TPRG1
CCDC61 MYO9A PRMT7 ONECUT2 BCKDHB PTK2B ENSG00000124593 ELP2 DPM1 ZNF101 FRMD4B LINC01191 LINC02366 LINC00528 PREB AL513320.1 ERMAP DTX4 SAP30 LINC01278 ZNF79 KIAA0825 PLEKHA6 ZNF56P KATNAL1
IFRD1 PPP4R2 CERCAM MEI1 ZNF346 SEC62 UBE3B FBXO4 ZBTB35 LINC03100 C8B ZFP69B SLC18B1 KMO CRTC1 PPP1R3B ATP5MJ SDHAF1 ENSG00000244036 ENSG00000270316 AL353708.1 PGRMC2 ENSG00000255585 SNHG7 CUL5
ACAP3 COMT CCDC90B MON1B TOR4A BSN-DT MTAP NTAN1 NAT14 SLC1A5 IGLV6-57 AC087289.2 SLC6A11 SLTM ZRANB2-DT TMEM98 DUSP5 LINC01898 PMS2P4 COG7 POMT2 FHIP1A-DT PTMA MCTS2 ZBTB39
C1orf35 CACTIN SLC24A1 ZNF174 ZNF669 AHSG NUTM2B-AS1 SLC9A3-OT1 ZNF8-DT DNAL4 UBA6-DT LLPH-DT TMEM45A ENSG00000267676 VAMP8 TMEM134 ACTR3C BDNF-AS METTL25B TBL3 PARP16 LPIN1 ZNF280D SAFB BCRP8
AC245014.3 JUNB ENSG00000267740 BIVM ENSG00000256164 SEPTIN11 STX16-NPEPL1 VGF ENSG00000260000 SLC25A5-AS1 SLC25A23 LGALS8-AS1 OAZ1 ZBED6 FITM1 DHFR2 TSHZ1 RAD1 CSAD RALGAPA2 MPIG6B IVD LINC01003 MED27 BLOC1S1
FYN SNORD121B NHERF1 TFR2 CD2BP2 ZNF420 SUCLG2-DT ENSG00000249967 FANCM SLC9D1 ATP6V1E1 GFOD3P RPRD1A AC073283.2 GLIPR1L1 ADCK1 MTMR2 DCTN5 CRYGC CYBA DEF8 KIF14 TMEM129 RBFOX2 OGDH
AC092295.1 COQ9 SIRT7 ENSG00000279423 CRADD ZNF304 ENSG00000279879 ORAI3 HTR7 TNK2 DCTN3 TPST1 UBQLN1-AS1 USP6NL ENSG00000275386 CIMIP6 RNF146 MOB3C TMEM232 TM9SF4 RPL13P5 HEATR4 RB1 CCNL2 ENSG00000272086
SFXN1 MIR5197 ENSG00000252192 IMPACT MKRN2 ANKRD17-DT HNRNPUL1 AL117379.1 TRUB2 SOD2 C1orf198 MTF2 SHTN1 GID8 ZNF784 RNVU1-19 CCDC74A LINC02739 RAD21-AS1 PSMA3 RPL18 SLC44A3-AS1 ENSG00000261094 ENSG00000267750 AC006116.9
FEM1B ZNG1A HSPBP1 ACER2 DHX37 PPP1R2 SMIM24 SLC10A7 DOCK6 TSLIG2 ENSG00000234233 ST20 GATM ENSG00000260608 LOC124900380 MDN1 MTCH2 ZNF706 MON1A LOC124905013 INAFM1 ENSG00000231304 ENSG00000166272 VWA5A NELFCD
ZSCAN30 AC025271.3 CDC37 ENSG00000236053 NDUFAF5 NAXD LOC100422188 NDUFAF7 MIEF2 LINC00910 DUSP22 ZMAT1 MYL11 NECAB2 AL162591.2 IL17RA RNU7-183P APOF DNAAF4-CCPG1 ANKS3 CHD9 UQCRC2 SSBP1 SGTA KANSL1L
SLC20A1 ENSG00000272657 TRA2B MYC ENSG00000261002 ENSG00000215790 ZBTB10 MRPL48 CSTF1 ZNF133 ADA DCUN1D5 ZKSCAN3 ENSG00000257800 SPHK1 SMAD5 CADM1 SHKBP1 PKP4 MFN1 ZNF236 MRTO4 LSM6 PRO1804 ENSG00000235944
RUBCN VAMP4 FCHSD1 OXNAD1 RFESD ALG1L9P PRR4 PRDX3 SLC35C1 RPS6KA1 ZNF606-AS1 ARL6IP6 RAMAC ENSG00000269637 DNAJB6 AC114730.1 SLC22A4 IRF2 TTC9C C3 GLYATL1-AS1 ECT2 SCRIB BTBD10 ADNP2
TMEM165 LOC101926907 NOS3 NIFK-AS1 TUBB2B FAM156A TMED7 CPTP RPS9 GOSR1 DCDC1 ENSG00000277072 SPATA33 DHX57 PSMC1 COL16A1 SMUG1 PLSCR4 TXNL4B ENSG00000273432 GPATCH2L IQGAP1 AC090229.1 MED28-DT GAB1
TBL1X TRMT10A PDGFB RNU4-1 ZC3HC1 MUC12-AS1 TMEM30A-DT REXO1 PSMD7 SELENOT DUSP6 NUDT13 ZNF248 SLC25A12 ZNF619 MTOR FEN1 ITPR3 SEMA4B NCOA2 TDP2 SLC75A1 USP2 ENSG00000239969 TMEM212
ZDHHC21 PCSK6 DNAJC11 CLUL1 DNAL1 AL391262.1 ARL6IP1 HAUS3 ENSG00000244167 LYPD5 VWA8 RACK1 NDUFAF4 MAP3K1 HNRNPU PRXL2A LUZP1 ENSG00000250049 SLC51A CDC14B EEIG2 PHKB L3HYPDH RHOJ ENSG00000205464
AP002761.4 ARSH CHST8 LINC01431 LINC00467 FAM219B PIGH SFT2D3 ZNF114 GLOD4 ENSG00000238166 MTPN HRC TBCB CHMP2B VPS72 HOXD1 MIR7850 TTC8 ENSG00000220804 CNPY2 RPL26 CEP83-DT FAIM RRAGB
MOCS2-DT WAS LEF1-AS1 IGF2BP1 VGLL4 TMEM79 ARMC8 ENSG00000283208 TSGA10 BET1 PNPO AL807740.1 C1orf174 CPEB3 SHFL KRT8 SHQ1 ZNF664 AL158835.2 LMTK2 MIF4GD SLC44A4 VEGFD MAP3K6 UBE2Q2P11
SARM1 CCNK EXOSC9 UNC50 H3C12 PDE7B-AS1 ENSG00000229167 AC011511.3 NQO1-AS1 SWI5 ENSG00000237298 ATF3 CSRP1 TAFA4 PPP1R3E AC096745.2 FOSL2 CYFIP2 AP001269.4 ENSG00000261717 SENP8 CDK5RAP2 ASB8 LANCL1 ANKZF1
PCDHB16 MPP1 LINC02764 KIFC2 PPP1R7 GLG1 VPS50 GET3 CSF3R ZNF703 ATP5F1B CEACAM1 PPP3CB-AS1 CANX PIAS3 SHH DOLK PPFIA3 OTOP2 ENSG00000224897 CCNH CMTR1 ZNF66 SUGT1P4-STRA6LP TMEM14C
TMEM120B UGGT2 SACK1H UVRAG MRPS34 RNF20 CYTH2 CPB2-AS1 PNPLA7 SLC25A32 UBE2F-SCLY UPF1 PSMC3IP CEP152 NICOL1 SPMIP4 ENSG00000259687 LZTS3 SFRP4 PARP3 AFF4 HINFP SNORD101 NOP16 AL359878.1
TEX9 STAM-DT OSBPL10 ATP6V0A1 AK4 NHP2 XRN2 AC063962.1 NUDCD2 AC011481.1 NCDN AC009093.4 TIMM8B YES1 MITF CLTCL1 TTC28 PLEKHG5 FAM117B COA3 ENSG00000224916 ABT1 LUC7L2 DUSP10 TAB3
ZDHHC1 SNHG33 WDR44 MCCD1 SP2 EDRF1-DT JKAMP ILKAP KBTBD4 TMEM92 GALT CDC16 CDK11B ELOVL2-AS1 RPS2 TMEM126A AFG1L NUBPL RPUSD1 KLHL17 LOC101927468 ARSA AC068831.6 PCCA F11R
ENSG00000269388 ZNF587 KRABD5 CEP120 ENSG00000258465 RNH1 TASP1 SMAD4 PLEK2 ENSG00000224505 IFT22 ZDHHC6 KLHL11 ENTREP3 USP12 ZNF773 C19orf47 TTBK1 MYL12A COPS8 ZNF554 IBTK ZNF251 C11orf65 ABCC6P2
DCAF8 SSU72-AS1 ENSG00000260572 MAD2L1BP ZNF697 CNIH3 COQ6 ENSG00000163156 BASP1 ENSG00000258186 FASTKD4 DDX17 RBM19 MIR4437 GLOD5 MINCR ENSG00000237980 FUBP1 OTUD6B TYW3 PRKN GPN2 ENSG00000258017 BCL2L13 LSM14A
SNX19 CCDC38 BORCS5 AMZ2 MICA EXTL3-AS1 GEMIN5 FLJ38576 GABPB1 PHRF1 ZNF691 LCN10 PSMB3 UTP11 RIGI EPB41L2 PITRM1 AC110769.1 ESPNL AP3B2 PM20D2 SH3BGRL3 PDE4DIP BAG4 RNF114
GPR199P ATG3 DDX46 NFATC4 NAP1L1 ZNF75D ZNF625 AC093152.1 ZNF100 MTMR12 ENSG00000272662 AAGAB ZNF558 BMI1 SYCE3 MPV17 BAZ1A-AS1 ENSG00000270761 BTBD8 MPHOSPH8 GATD1 CARMIL2P1 SUMO2 ABHD16A HEBP2
ALAD EIF1B TESC LINC00652 PLCB4 ZNF682 NPHP4 BTK CCDC6 MISFA SLX4IP SEMA4G CFAP54 SORL1 ENSG00000269749 CAMLG PHGDH SPTBN4 H2BC5 FAM114A2 CIAO1 UGT2A3 PGP RPL17-C18orf32 NDUFA13
ENSG00000197182 MIR4512 H3P41 MEAF6 POT1 NXF1 MIR3926-2 LARP7 AL355803.1 COCH RN7SL444P ZFC3H1 DNAJB11 HAGLR ZNHIT6 SNAP25-AS1 PRKCQ MORC2 COL1A1 TMEM230 SERPINB9 ZNF888 ZNF318 NAA38 XPNPEP1
ALPK1 CFAP97 MARCHF4 ENSG00000205534 SEC14L2 ASCC1 FYTTD1 ENSG00000259579 TDRD10 SHF RNF40 EOGT ENSG00000272762 SUGCT FHIT FGGY COL9A3 MAPKBP1 USPL1 LOC124904048 HAT1 ENSG00000246334 NEDD8-MDP1 GRM1 SHROOM1
BBS7 RPLP0P2 SNHG25 PACSIN2 AC026691.1 ENSG00000228839 MRPS6 ACTR8 SMIM20 NOL6 IAH1 ENSG00000273272 TOR1B TXNDC5 ZC3H10 MIR17HG MPLKIP ZWINT ZNF41 SND1 ANXA9 SLC35F6 DLG3 KLHL38 IRS1
TAF4B TAF4 S100A14 AC001226.1 SDCBP2-AS1 ENSG00000268266 ENAH SIRAL1 ENSG00000197099 TATDN2 PLEKHA8 NR2F1 SNORD3J CLPX ENSG00000280277 GABARAP GMPS UBL3 ENSG00000260352 GDF5 SLC51B MRPL16 ERCC8 FUT4 LOC124902769
ZNF571 ZSWIM4 DOHH LOC105372430 SVIL-AS1 FAM86HP KALRN CENPO TRMT61B ACVR1 ENY2 ENSG00000105889 CYP1B1-AS1 IRF2BPL TYW1B IKBKG SMG7-AS1 AAK1 NECAP2 TTC5 HTR5A ABCF1 SATB2 C3orf38 STARD6
H3-3B FBLN1 SEC24A DSEL-AS1 SIGIRR SNHG11 TMEM140 NPR1 IL17RC MBD6 CNEP1R1 JAG1 NARS1 COX6C TAF1A SLC52A2 TPM3 UTRN ABL1 VPS37B NMBR AP000781.1 AHCYL2 MSI2 ZNF627
ENSG00000236021 HES1 RPS23 TTL MFAP3 DENND4C TMEM50B METTL15 BCAP31 TMEM38A GANC ENSG00000261514 DCTN1 LTN1 RAB4B CNTLN SIRT6 RGS14 LINC01275 TMED4 AL807757.2 PRDM4 COX18 ENSG00000239523 TRAPPC11
ENSG00000255198 NRDE2 ZNF592 CRIM1-DT NEDD1 EEFSEC TMEM167A NUS1 PDCD10 HCCS-DT H2AX RPL9P14 ZNF10 CEP20 ZNF343 EBAG9 GHRLOS LRRC3-DT ZBTB49 ANKRD34A STK4 TRIM59-IFT80 CLN6 METTL22 MTRES1
PRKDC TBPL1 ALG6 HMGA1 KMT2A PICALM MTURN NDST2 SDHB ENSG00000256566 LOC105369728 ZNF747-DT TANGO6 TRO CHRNB2 LINC02166 GRAMD2B FIP1L1 ZBTB20 ZNF207 NPIPB2 NOTUM METTL13 ENSG00000259867 AC011374.1
NUBP2 OCIAD1 ARRDC1-AS1 KNTC1 WNT10A AC211476.2 SNORD12C SNX18 ENSG00000235214 ANKRD13C ISG15 TRIM26 CFAP46 RASSF3 HNRNPDL VPS26C STK38L TMEM67 ENSG00000230658 GABRE SAP18 MBTPS1 TMEM106C PKMYT1 ARPIN
COL6A4P1 ZNF737 POLR3D CCHCR1 CFAP70 ARPIN-AP3S2 SLC1A4 ENSG00000267334 DHX38 HMGCL PIK3CA AL035427.1 AC114956.1 FNTA CEP131 EZR STRIP1 GPAT3 GOLGA7B FASTKD5 SLC11A2 RNA5SP146 GLT8D1 TEX38 PSMD8
CISTR PSAP PLD6 ENSG00000177738 PDXK ENSG00000280161 C16orf46 APBB3 SMIM2-AS1 KLC4 ZMYND8 ECD CSE1L AC004895.1 ITGB2 NAA25 SMTN POU2AF1 MED24 RIF1 MIR3181 PCMTD2 POLR2I HBS1L RNF213
ENSG00000256407 B9D1 CCL15 TESK1 USP34-DT ATP2C1 Z94721.1 KHSRP MFSD12 ORAI1 NANS LGALS1 XRCC5 ETS2 LOC105374308 SEZ6 MAK ENSG00000244627 ARPC4 ENSG00000253720 PLAGL2 HMGB3P22 STEEP1 ITPRIPL2 ENSG00000261220
RTL8C LINC00523 ZSCAN12 TUBG1 TMEM128 ATAD2B DENND4B NOTCH2 LINC01436 ZFAND2B SNORD45C LINC02008 ENSG00000226465 BUB3 ARPC1A AP003419.2 AC090607.5 BDNF SNRPB2 ANAPC7 PRRC2C UBR4 MTERF2 SPRYD7 ITGA2
RPL35AP17 ST7L TRIM41 PFDN6 TMEM254 EIF3D TMEM267 CT70 APEX1 TXNL4A ENSG00000268750 TRIP13 FKBP1A BCL2L11 LINC01409 ENSG00000283352 FZD9 ARL1 JAK2 PASK AHDC1 ENSG00000226964 LOC124901355 XPOT CRTC2
SMDT1 ENSG00000206417 ANKRD46 CFAP65 ZNF217 RNU6-880P OASL2P RNF187 C7orf25 ITM2C KARS1 MARF1 EPB41 ZNF775 UBE2I CHILL1 IMPA1 LINC01126 MIMS1 MRPL27 FCHO2 ENSG00000267986 RANBP3 RPL19 QRSL1
CYP2U1 INTS12 VCF1 USP2-AS1 DNAH14 TENM3 U2SURP-AS1 GTF3C1 TOR3A MTARC1 SPRYD4 NGEF GET1 COPS8-DT RNF113A NABP1 PLA2G4C ATXN1L CC2D1A UHMK1 FCGR2A ENSG00000253882 ZCCHC2 CEP55 TMEM183A
ENSG00000260565 CTH C11orf71 INPP5A HSD17B11 RCE1 HMGXB4 HUS1 PTS USP45 UBE2F LIAS SLC44A1 RAP1B PTPN9 BBLN CAAP1 DVL3 RNU6-2 RPS25 AC005342.1 SEC23IP NXT2 ENSG00000275406 HSPA6
ENSG00000280890 NDRG2 ARFRP1 SAXO1 ARHGEF18 LINC00680 EEF1A1 SPATS2 HPCAL1 HEXA PYCR1 SMCR8 AL450468.2 GPSM3 RAB11B TFIP11 CYGB RNPEP ZNF879 HNRNPH3 ACADS ITPK1 SIPA1L3 GYG1 ENTPD6
RNF103-CHMP3 PPP1R12B ENSG00000224093 MGAT1 TUBB3 CRYZL1 TMTC4 CASP8 ENSG00000272994 AKT1S1 ENSG00000272853 AC010761.5 NUCB1 BRCA1 NT5C2 KHDRBS3 AOC2 SYPL1 MDC1 HSPE1 ZBTB3 PPAT CHD1 ZNF561-AS1 MZT1
MIR6821 EXO5 FMO4 LINC02897 FKTN-AS1 TTC24 PXYLP1 MRPL38 RABL2B AP2S1 RNF14 CARMIL3 ARHGAP17 MAPK7 BCAR3 NIPA1 PDCD2 TMEM70 SLC25A18 BOD1L1 TOGARAM2 RANBP10 LYAR IFT88 RSL24D1
AL354919.2 ENSG00000256028 TCF19 SMIM14-DT MTRF1L SRGAP1 TPP2 DENND6A ZNF214 CFAP68 ENSG00000236591 LIPT1 INIP LINC01511 RPS7 ENSG00000272195 MRPL12 UBAC1 MLXIP PTBP3 AC023790.2 AC100835.1 PDZD11 STMP1 ZDHHC24
ENSG00000227543 RIMOC1 ABCC11 FYRD1 MYH9-DT NIPSNAP1 PRMT9 ZNF787 RAB17 ATXN3 AC243585.2 AREL1 DPM2 EPRS1 SPRING1 RAD23A SH3D19 BLMH ARL13B SNX25 G6PC3 DYNC2I2 FBXW11 HDAC1 COG1
SARS2 ENSG00000267001 SYNE3-AS1 ENSG00000224032 ZNF442 MIEN1 HTATSF1 NPC1 SUPT5H NDUFA6-DT GOLGB1 RNMT DNM2 MAPK13 NAT1 QNG1 FAM193A CARMIL2 ENSG00000230438 USP42 VILL AC242426.3 PIP4K2B ARF1 LINC02609
ZNF316 PLCXD2 ANKRD36B ZNF300 MPHOSPH10 TRAIP SFXN5 ENSG00000225850 PRDX5 KIF9 ENSG00000186448 CBL ENSG00000272896 ENSG00000272741 RRN3 UBIAD1 UBE3A PFDN1 GPR17 VAMP7 ZNF223 LSM2 SCRT1 FAM47E ZNF547
RPSA ENSG00000277782 DLL1 DUSP19 MKKS PSKH1 FOXK1 CCDC39-AS1 ENSG00000154874 TIMP2 HAVCR1 HS1BP3-IT1 RPUSD4 UGT2B4 POLR2D TLR6 SH3BGRL ATP10D BANF1 SNORD58B LRRC40 ZNF765 CENPT TRIP11 ZZZ3
RFC4 ZC3H11A HIGD2A PTDSS1 ITFG2-AS1 ENSG00000233720 CDKN3 LMBR1 TNNC2 PLEKHJ1 ZNF250 TROAP AL133396.2 MIR548AL TMED10 NR2C1 ENSG00000231909 PRCP ACOX3 ZNF460-AS1 HGFAC CYB5B FMNL1 NOB1 NCAPH2
PCBP1-AS1 MIR4665 SNORD59A AC015849.2 VTRNA1-3 DCAF11 ENSG00000203709 ZNG1E NANOS2 MRPL53 AC012506.2 AC091271.1 ARL5B ATP6V1A SGPL1 AC118755.2 PSPC1 NKAPD1 KIFBP EIF2S3 FBXO8 FADD CD63 CALCOCO1 SLF1
ST6GALNAC6 ASNS RGMB-AS1 MRPL33 OAT KCNH6 TPX2 FRS3 ARHGAP40 SLMAP SPTLC1 ATP9A AC008440.3 PLAG1 TERF1 ZNF398 AC080013.5 ENSG00000203441 SNW1 TMEM37 LINC01149 ASAH1 PCIF1 NABP2 NDUFV3
PDZD7 GPX4 TLN1 RABGAP1 AL139288.1 ANKRD9 IRAK1BP1 MTMR4 HSPB9 DCUN1D3 ENSG00000277602 RIC8A TEX10 SLC29A2 SH2B2 IDH3B TMEM184A RPS21-DT GATB MAIP1 AC133550.3 STAT5B PPA2 CDC37L1-DT AC245052.1
TRIP4 POLR3G UQCC6 TMEM50A SLC37A4 NES CHD4 AKAP17A AFAP1 CEP104 FAM86FP NCK1-DT ENSG00000225442 KLHDC4 SLC31A1 CDC5L DNAJB12 LINC00355 LINC01671 TMEM198B MARCHF6 SELENOF ENSG00000276470 POLR2H PPP1CC
SC5D ENSG00000257433 ENSG00000232098 ROR1 EXOC1 MED26 CFAP57 SLC26A1 AL158832.1 ENSG00000279268 VAMP3 WDR33 RGP1 DECR1 WDR45B ENSG00000242242 RERE CTNNBIP1 NDUFAF8 ZC3H7A ZRANB2 ZUP1 WDR54 AC084018.1 ENSG00000233008
